microRNA set: ACKR3
Species: Homo sapiens
Database: miEAA, miRTarBase mature

microRNAs (4):
hsa-miR-100-5p hsa-miR-101-5p hsa-miR-335-5p hsa-miR-98-5p
